Transcription factor: ZNF444 (zinc finger protein 444)
Species: Homo sapiens
Database: ChEA3 tissue library, endocrine glands
Content: genes co-expressed with the factor in samples of this tissue

Co-expressed genes (300):
CAMK2B UPF3A PPIL2 RAMP2 OBSL1 UCKL1 PTOV1 BAP1 DPH1 SRSF4 SLC49A3 C22orf46P FAAP20 HEXD PHYHD1 CHMP4B C10orf95 DENND6B CHID1 CCDC24 B4GAT1 PCED1A RPL12P13 RP11-312J18.5 WASH7P
NSUN5P1 SYNE4 CFAP410 EHMT2 AARSD1 ABCD4 TMEM80 GRIPAP1 UBXN1 LAMB4 GSDMA ECHDC2 NHERF2 TBX6 CHRNE SEMA4C FLG2 SLC39A4 SLC67A1 COL9A1 GGT6 LHPP AK9 TEN1-CDK3 ZACN
CIRBP CERS4 RAB11B ANKRD13D NR6A1 ARHGAP42P5 GTF2H5 KLRK1 UBXN6 SLC15A2 NAPRT TSTD1 CABP4 ZBED3 CDK5RAP3 TEX11 HSD17B8 DNAH3 GPR83 RPSAP18 ISCA2 STK31 LPIN3 PAXX ARHGEF15
TADA2A CNPY3 ASL USP9YP3 PCIF1 MTND4P6 EVA1B FAM3A SLC27A3 UBTFL11 ARGLU1 AC005086.2 ARHGEF19 TOM1L2 MTCO1P53 TFEB CHLSN TUBB8 WDR6 DPPA3 IFT88 PTGER1 CRELD1 PATZ1 TMED4
GRIN3B KHDC3L MBD6 ZNF395 SHC1P2 MAPK3 EMC10 FXYD6 CYSRT1 OAZ2 CDIP1 SMIM31 RP11-177B4.1 SCGB2A2 C10orf67 PRDX5 DGCR6L TMBIM4 TMEM14C CAMSAP3 ARGFXP2 RP11-77H9.1 CH17-5A7.1 RP11-1212A22.4 SLC19A4P
RP11-680E19.1 GHDC AGTRAP TMEM219 ZMYND10 FUZ CD63 PBXIP1 ZSCAN18 RP11-462B18.1 MON1A RPL23AP15 TCP11 P4HTM CPAP POLR3H PEF1 RBM42 RBFOX3 RPL22 SYCP3 PDCD4 SLC22A17 ZFYVE21 CEP126
MRPL2 RHPN1 TTC17 CREB3 VSX2 VPS33B IL10 ATP5F1D D2HGDH SELENOW TLE6 MEPCE RP1-34L19.1 MAGEH1 HHEX STKLD1 SEC11A CRIP2 NICOL1 SCN11A GSTM2 TMC4 HSD17B10 MZT2B GEMIN8
AC008686.1 RRAGB LRRC46 LTBP3 CLEC14A AL928654.7 CYTH2 SEPTIN12 CACFD1 LYPD4 EPS8L1 MTG1 MZF1 NKX2-1 PLD5 IFT20 TCL1B FAM107A RP11-603B24.1 MTND4P16 TERB1 MOGAT3 SMC1B IQCN EIF5B
BRD8 FBF1 RP11-149F8.3 RANP4 SKOR1 WIPF3 CNKSR1 KCNJ15 SNX31 EBAG9 TCEA3 FGFRL1 OCIAD1 RP11-43P5.1 HNF4A ABAT TP73 PRRX2 B3GAT2 KCNMB1 FOXP4 SYCE1 RP11-467L19.8 ZNF439 ACOX2
NDUFB11 GLB1L2 LRRC4C DUX4L19 RPL23AP28 COA5 RP11-6B6.3 BEX5 DDX4 TNNI3K SOX12 RNF167 ABHD10 HSBP1L1 NDUFA5 RBM17 EPCAM FHP1 RHEBL1 LY6G5B ATN1 BICDL1 ALKAL1 LRCH4 DCAF17
PLEKHD1 PABPN1 ACAD8 DNMT3L LCN12 SLC25A45 LIPH PSMB10 RGL3 ECH1 SLC6A13 BDH2 CTD-2369P2.10 AC108039.1 JMJD8 LDOC1 AC073055.2 RP11-324H7.1 TEKT2 PRKD2 SPINK2 CXorf58 INTS11 AGA SMARCD3
CLDN3 CEP164 LRRC75B MPPE1 PRRG3 ITGA7 VGLL4 MED29 C1QTNF5 ULK3 SLC26A11 KNL1 LMF2 DUOXA1 TBX5 OSBPL7 ABHD14B CCDC106 LUC7L3 SRSF6 HOXC6 DNAJB5P1 SPATA4 FKBP8 IGFALS
